Organism: Homo sapiens
Source: Harmonizome dataset HMDB Metabolites of Enzymes
Set type: metabolite
Association: protein-metabolite associations by manual literature curation
Measurement: association by literature curation

Genes (39):
APOA1, APOA4, APOA5, APOB, APOC2, APOC3, APOE, CD36, CEL, CES1, CETP, CPT1A, CPT1B, CPT2, DGAT1, DGAT2, GPAT3, LIPA, LIPC, LIPE, LIPF, LIPG, LPL, MGLL, MOGAT1,
MOGAT2, MOGAT3, MTTP, P4HB, PLB1, PLIN4, PNLIP, PNLIPRP1, PNLIPRP2, PNLIPRP3, PNPLA2, PNPLA3, PNPLA4, SLC27A1

Gene list: TG(22:6(4Z,7Z,10Z,13Z,16Z,19Z)/22:6(4Z,7Z,10Z,13Z,16Z,19Z)/22:6(4Z,7Z,10Z,13Z,16Z,19Z))
Link: http://www.hmdb.ca/metabolites/HMDB10562
